Organism: Bos taurus
Source: Gene Ontology annotations
Aspect: biological process
Evidence codes: IBA biological aspect of ancestor; IEA electronic annotation

Genes annotated directly (3):
- TGFB1 (transforming growth factor beta 1): involved in, IEA
- CD74 (CD74 molecule): involved in, IEA
- TIRAP (TIR domain containing adaptor protein): involved in, IBA

GO term: positive regulation of chemokine (C-X-C motif) ligand 2 production
Any process that activates or increases the frequency, rate or extent of chemokine (C-X-C motif) ligand 2 production.
Identifier: GO:2000343
Synonyms: positive regulation of CCL2 secretion; positive regulation of CXCL2 production; positive regulation of MIP-2 production; positive regulation of MIP2 production; positive regulation of SCYB2 production
Parent terms: is a positive regulation of chemokine production; is a regulation of chemokine (C-X-C motif) ligand 2 production
Regulates: positively regulates chemokine (C-X-C motif) ligand 2 production
